microRNA set: Dctn5
Species: Mus musculus
Database: miEAA, miRTarBase mature

microRNAs (1):
- mmu-miR-136-5p
